Gene list: Medication ezetimibe 20003 1141192736
Species: Homo sapiens
Database: Enrichr library UK Biobank GWAS v1
Set type: genes mapped to variants associated with a trait
Resource: https://www.ukbiobank.ac.uk/tag/gwas/

Genes (10):
- APOC1 (apolipoprotein C1)
- CELSR2 (cadherin EGF LAG seven-pass G-type receptor 2)
- FBXO33 (F-box protein 33)
- LDLR (low density lipoprotein receptor)
- LPA (lipoprotein(a))
- NECTIN2 (nectin cell adhesion molecule 2)
- PDZD2 (PDZ domain containing 2)
- PSRC1 (proline and serine rich coiled-coil 1)
- TRIB1 (tribbles pseudokinase 1)
- ZPR1 (ZPR1 zinc finger)
